Organism: Mus musculus
Source: Mouse Genome Informatics, Mammalian Phenotype annotations of single-gene genotypes

Genes whose perturbation gives this phenotype (2):
- Slc40a1 (solute carrier family 40 (iron-regulated transporter), member 1): Slc40a1<tm1.1Mmfe>/Slc40a1<tm1.1Mmfe> PMID:25100063
- Tet1 (tet methylcytosine dioxygenase 1): Tet1<tm1.1Gxu>/Tet1<tm1.1Gxu> PMID:33895792

Phenotype: decreased intestine iron level
reduction in the amount of iron present in the large or small intestinal tissue
Identifier: MP:0020385
Synonyms: decreased intestinal iron level; reduced intestinal iron level; reduced intestine iron level
Parent terms: is a abnormal intestine iron level; is a decreased iron level
